Organism: Homo sapiens
Source: Harmonizome dataset GO Cellular Component Annotations 2015
Set type: cellular component

Genes (262):
PACSIN1, DIAPH1, FAP, SRC, CLTB, SCARB1, NPC1L1, CASK, CIB1, ITGB3, GPER1, SCIMP, KCNK1, PDE6B, FGD2, EPB41L3, KCNC3, PLA2G4F, PLEK2, ADAM17, MYO6, PDE6G, ADORA1, KIF17, OPN1SW,
FZD9, PDE6A, GUCY2D, SLC34A3, SPTBN1, CA9, GNB1, GUCA1C, TTC8, FERMT1, SNTG1, ANK1, MUC20, ITGA5, GUCA1B, NHERF1, CA4, EVC, GRIA1, EPS8, PACSIN2, SLC1A2, DMTN, TRPV1, EPS8L2,
AKT2, HHIP, SLC34A1, CYBRD1, ITGA3, EZR, MYO10, TTYH1, TACR3, GABARAPL1, SLC39A6, CUBN, ARL6, ROM1, SLC9A3, OPRD1, SPATA13, TESC, TMEM231, GUCA1A, SPTBN5, TCTN2, GRIN1, SYNE2, SLC6A19,
RP2, EPHA2, BBS5, RPS3, GNA12, SGCE, CYS1, FERMT2, KIRREL1, BMX, INPP5K, CFL1, PDZK1, GAP43, PRPH, PTH1R, RAB25, CNGA1, GNAT2, C2CD5, PALM, PKD1, GRK1, ABCA7, AIF1L,
CDKL5, DPP4, PODXL, NAPEPLD, UMOD, ITLN1, CNGB1, DPEP1, SPRY2, WWC1, USH2A, MYO1C, RIPOR2, ROBO2, SCNN1A, GABRG2, PAK1, ARHGEF2, VASP, KANK1, TMEM67, SLC26A3, PDE4A, PHLPP2, MSN,
PTPRJ, MAPK8IP3, RAB34, CNGA2, SLC5A6, SHANK2, BBS2, DRD5, GPR161, TAS2R4, DLG1, SEPTIN2, ADGRE2, FGD5, BBS1, ROBO1, ATF4, ITGAV, ARL13B, RIGI, TRPV4, SH3YL1, CLTRN, BBS7, HSP90AB1,
DHRS3, PLEK, SLC7A9, SLC17A3, DLC1, APC2, SHANK3, ATP7A, PLD2, KCNJ11, PIP5K1A, KCNA2, PKD1L1, GNGT1, GUCY2F, EEF1A1, SLC22A5, TIRAP, PROM2, RAC1, SLC22A12, SLC6A18, MCHR1, BBS9, PPP1R9B,
THEM4, LAMP5, TBC1D10C, ABCA4, PKD2, IFIT5, S100P, PEX19, OPRM1, ATP6V0A4, RASGRP2, BBS4, ARF4, WLS, CNTNAP2, TMEM17, TWF1, CNGA3, PLEKHA1, SLC6A14, TPM1, SLC3A1, SLC27A4, KCNC1, PLAUR,
FOLR1, UTRN, ITGA8, RHO, PIP5K1C, TRPM6, FGR, NOX1, EPS15, ATP8B1, LRP2, PROM1, NCKAP1, NF2, ADGRV1, MYO1D, NME1, CLASP2, PDE9A, SPRY4, SSTR3, SHISA9, ITGB1, SLC46A1, CSPG4,
SLC26A4, SLC5A1, PKD2L1, KCNB1, GNAT1, LCP1, DMD, MAPRE1, SMO, AIF1, PDXP, B4GALT1, GNA13, EPS8L1, PTCH1, TLN1, SLC34A2, KIFAP3, RAB35, ANTXR1, CDC37, TAS2R43, EVC2, TAS2R46, EPB41L5,
TSPEAR, MACF1, APC, AQP1, ARF6, PDPN, TCTN3, SLC26A6, WHRN, DDN, CTNNB1, CNGA4

Gene set: cell projection membrane
The portion of the plasma membrane surrounding a cell surface projection. (Gene Ontology, GO_0031253)
Link: http://amigo.geneontology.org/amigo/term/GO:0031253
